Organism: Homo sapiens
Source: ChEA3 tissue library, liver
Content: genes co-expressed with the factor in samples of this tissue

Co-expressed genes (300):
PZP MPPED1 CPNE6 AC005539.2 AQP8 AC004069.1 UPP2 CYP3A52P FRMD7 RET GATA4 HAPLN4 SLC6A13 CCNP TPT1P12 CARMIL3 RP11-544H14.1 ADGRG5 PRDX3P3 RP11-1259L22.2 SLC6A12 FETUB ACTN4P2 TPSP2 MICOS10P2
RP11-20P5.2 SCGN MTCO1P20 STPG3 THRSP ENTPD8 SEC61A2 FITM1 TTBK1 OR2Y1 IGKV2OR22-3 GHR ENPEP RP11-748L13.7 CIMIP4 RP11-90H3.2 GLDC RP1-305B16.3 KRTAP10-7 TST PRLH C3P1 SLC19A3 RP11-485B17.10 SFXN5
CAPN3 RP11-667M19.5 BANF1P2 HMGN2P10 CTB-96E2.2 OR5B17 SLC13A3 AKR7L TTC31 MRPS35P3 RP1-152L7.5 PRODH2 PRSS53 TRARG1 ETNPPL RP3-406C18.1 UPB1 RP11-465K4.4 RP11-411B10.5 SLC25A38 NCMAP VN1R93P ARMC6 ECHDC2 CYP2D7
AKR7A3 FAHD2A OR51H2P OR14K1 SHBG SYT7 CTD-3244O18.5 SLC45A3 TM6SF2 LRRC66 AGXT PITPNM2 CYP2A6 RP11-435O11.5 PATE1 AC125238.2 SUSD4 CXorf66 ACOX2 CTB-113I20.1 POM121L13P DHX58 RP11-505P4.5 AC009022.1 CLEC4M
PNPLA3 SLC39A5 RP11-589N15.1 RP11-434D2.11 DBH TRAJ50 TMPRSS6 MAMDC4 SLC22A7 LOC102723475 CAMK2B TRPV1 ARSD CYP2A7 PARP3 MRPS6P4 SERPINA6 PCK2 CHAD GSTA7P ADAMTS13 SLC28A1 GSTA8P NPIPB11 IGHVII-26-2
ENPP2 PLCH2 SCGB1D5P ATF5 NDUFB4P8 FH RP11-326A19.5 INO80B-WBP1 PCDHA13 AP000351.3 RP11-1212A22.8 TOP3BP1 RDH16 ACSS2 CFL1P6 NAGLU TRAV30 DOK5 BPHL CSAD RP11-50D9.1 ACAA1 CACNA1B SHMT1 KDM8
MLIP FAAH OR52E6 SAT2 AP001052.1 MYO15A RAB26 HMGN1P9 RP11-678G14.5 RAPGEF4 RFPL4AL1 GS1-388B5.1 CES3 LRRC3 GRID1 TUBE1 CROCC2 RP3-432I18.1 EI24 KLKB1 BDH1 SLC46A3 PTH1R SLC27A5 LCN12
TMEM198B OR2L2 TRIM64FP SIRT3 MOGAT2 RP5-966M1.6 TSKU MTARC2 AOPEP GPD1 SLC25A20 NIFKP2 ACSM5 ZNF833P LOC102724560 PEX6 ATF7IP2 UROC1 KBTBD6 PACRG RP11-203F10.1 ABCC6 SPATA18 SUOX CDK3
STAP2 ELOVL2 DGAT2 GCKR GARNL3 GCK REEP6 IL27 SPMIP10 AP000322.53 CH507-396I9.3 CCDC17 ATP4A AFMID CNDP1 ASMTL HAO2 RP11-492O8.1 STEAP3 RORC BOK KLC4 RP11-545J16.1 HAO1 AGBL2
ADIPOR2 BNIP3P5 GAPDHP74 GLYATL1 HPR RSAD1 EXOC3L4 STX1B F11 CTD-2611O12.6 SMG1P7 SLC25A42 MRPS18CP6 GLYCTK EDAR TCP1P1 FAM47C AADAT CYP8B1 IP6K3 HAGH TEX14 SARDH AC073325.2 C22orf42
PFKFB1 ALDH8A1 FXYD1 STIMATE-MUSTN1 NECAB2 KHK F12 CYP7A1 RP11-350E12.4 RUSF1 HSD17B6 TUT1 MGLL C1DP4 MFSD2A ACBD4 LRRC20 MPND CBX7 PROC CHRM3 RND2 DPYS NR1I2 LIPM
CAT HMGCL IGSF9 NPC1L1 LCAT CYP4F2 ITIH4 IDNK ANO1 SEC14L3 ZBTB48 PALM3 PNPLA7 DCAF11 PHYHD1 IL11RA GALT PROZ ARMH1 LDHD FANCC ACCS TRBVB NRAP RPL36P2

Transcription factor: ASCL1 (achaete-scute family bHLH transcription factor 1)
